Organism: Rattus norvegicus
Source: Alliance of Genome Resources disease annotations
Evidence codes: IEA electronic annotation

Associated genes (1):
- Ap4m1 (adaptor related protein complex 4 subunit mu 1): implicated via orthology, IEA based on AP4M1 (Hsa)

Disease: hereditary spastic paraplegia 50
A hereditary spastic paraplegia that has material basis in mutation in the AP4M1 gene on chromosome 7q22.1.
Identifier: DOID:0110802
Synonyms: adaptor protein complex 4 deficiency; AP-4-associated hereditary spastic paraplegia; AP-4 deficiency syndrome; autosomal recessive spastic paraplegia 50; SPG50
Parent terms: is a autosomal recessive disease; is a spastic quadriplegic cerebral palsy; is a hereditary spastic paraplegia
